Organism: Rattus norvegicus
Source: Gene Ontology annotations
Aspect: biological process
Evidence codes: IBA biological aspect of ancestor; IDA direct assay; IEA electronic annotation; IEP expression pattern; IGI genetic interaction; IMP mutant phenotype; ISO sequence orthology; TAS traceable author statement

Genes annotated directly (14):
- Acsl1 (acyl-CoA synthetase long-chain family member 1): involved in, IGI with SGD:S000004860, SGD:S000005844 PMID:16466685; IEA; ISO
- Acsl4 (acyl-CoA synthetase long-chain family member 4): involved in, IGI with SGD:S000004860, SGD:S000005844 PMID:16466685
- Acsl6 (acyl-CoA synthetase long-chain family member 6): involved in, IGI with SGD:S000004860, SGD:S000005844 PMID:16466685
- Cd36 (CD36 molecule): involved in, IDA PMID:14748718; IMP PMID:15331529; IEP PMID:16684853; ISO
- Cd36l1 (CD36 molecule like 1): involved in, IDA PMID:14748718; IMP PMID:15331529; IEP PMID:16684853; ISO
- Crot (carnitine O-octanoyltransferase): acts upstream of or within, ISO | involved in, IEA
- Fabp1: acts upstream of or within, ISO | involved in, IBA
- Fabp2: involved in, IEP PMID:3840724; IBA
- Got2 (glutamic-oxaloacetic transaminase 2): involved in, TAS PMID:11962739; ISO
- LOC134486712 (platelet glycoprotein 4-like): involved in, IDA PMID:14748718; IMP PMID:15331529; IEP PMID:16684853; ISO
- Lypla1 (lysophospholipase 1): involved in, ISO
- Mfsd2a (MFSD2 lysolipid transporter A, lysophospholipid): involved in, IBA; IEA; ISO
- Ppard (peroxisome proliferator-activated receptor delta): involved in, ISO
- Slc43a3 (solute carrier family 43, member 3): involved in, IEA

Genes annotated directly: involved in, IEA; ISO (4):
Slc27a3, Slc27a4, Lyn, Slc25a17

Genes annotated directly: acts upstream of or within, ISO (7):
- Arv1
- Hnf1a (HNF1 homeobox A)
- Kcnj8 (potassium inwardly-rectifying channel, subfamily J, member 8)
- Pla2g4f (phospholipase A2, group IVF)
- Slc27a1 (solute carrier family 27 member 1)
- Slc27a2 (solute carrier family 27 member 2)
- Slc27a5 (solute carrier family 27 member 5)

Genes annotated directly: involved in, IBA (11):
Crabp1, Crabp2, Fabp12, Fabp4, Fabp5, Fabp6, Fabp7, Pmp2, Rbp1, Rbp2, Rbp7

Further genes annotated to more specific terms (59):
- Pla2g2c (phospholipase A2, group IIC)
- Fabp3
- Pla2g2f (phospholipase A2, group IIF)
- Oc90 (otoconin 90)
- Slc2a1 (solute carrier family 2 member 1)
- Slco1b2 (solute carrier organic anion transporter family member 1B2)
- Cpt2 (carnitine palmitoyltransferase 2)
- Slco2a1 (solute carrier organic anion transporter family, member 2a1)
- Nmb (neuromedin B)
- Nos2 (nitric oxide synthase 2)
- Slc22a6 (solute carrier family 22 member 6)
- Slc5a8 (solute carrier family 5 member 8)
- Ptgs2 (prostaglandin-endoperoxide synthase 2)
- Slc27a6 (solute carrier family 27 member 6)
- Lhcgr (luteinizing hormone/choriogonadotropin receptor)
- Drd2 (dopamine receptor D2)
- Fabp9
- Abcd3 (ATP binding cassette subfamily D member 3)
- Rps6kb1 (ribosomal protein S6 kinase B1)
- Ace (angiotensin I converting enzyme)
- Slc22a30 (solute carrier family 22 member 30)
- Abcc1 (ATP binding cassette subfamily C member 1)
- Slc22a22 (solute carrier family 22 member 22)
- Pla2g2d (phospholipase A2, group IID)
- Lep (leptin)
- Slc22a2 (solute carrier family 22 member 2)
- Slc25a20 (solute carrier family 25 member 20)
- Acsl3 (acyl-CoA synthetase long-chain family member 3)
- Pla2g12b (phospholipase A2, group XIIB)
- Abcd1 (ATP binding cassette subfamily D member 1)
- Pla2g3 (phospholipase A2, group III)
- Pla2g12a (phospholipase A2, group XIIA)
- Cpt1b (carnitine palmitoyltransferase 1B)
- Plin2 (perilipin 2)
- Slc22a1 (solute carrier family 22 member 1)
- Slco3a1 (solute carrier organic anion transporter family, member 3a1)
- Pla2g5 (phospholipase A2, group V)
- Slco2b1 (solute carrier organic anion transporter family, member 2b1)
- Drd3 (dopamine receptor D3)
- Abcd2 (ATP binding cassette subfamily D member 2)
- Bdkrb2 (bradykinin receptor B2)
- Slco4a1 (solute carrier organic anion transporter family, member 4a1)
- Abcc4 (ATP binding cassette subfamily C member 4)
- Ucp2 (uncoupling protein 2)
- Slc22a7 (solute carrier family 22 member 7)
- Pla2g2a (phospholipase A2 group IIA)
- Pla2g10 (phospholipase A2, group X)
- Drd4 (dopamine receptor D4)
- Nmur2 (neuromedin U receptor 2)
- Kiss1r (KISS1 receptor)
- Apoe (apolipoprotein E)
- Pnpla8 (patatin like domain 8, phospholipase A2)
- Pparg (peroxisome proliferator-activated receptor gamma)
- Pla2g4a (phospholipase A2 group 4A)
- Pla2g2e (phospholipase A2, group IIE)
- Abcc2 (ATP binding cassette subfamily C member 2)
- Slc22a8 (solute carrier family 22 member 8)
- Proca1 (protein interacting with cyclin A1)
- Anxa1 (annexin A1)

GO term: fatty acid transport
The directed movement of fatty acids into, out of or within a cell, or between cells, by means of some agent such as a transporter or pore. Fatty acids are aliphatic monocarboxylic acids liberated from naturally occurring fats and oils by hydrolysis.
Identifier: GO:0015908
Parent terms: is a lipid transport; is a monocarboxylic acid transport
Child terms with annotated genes: medium-chain fatty acid transport (3); prostaglandin transport (16); long-chain fatty acid transport (56); short-chain fatty acid transport (5); fatty acid transmembrane transport (15)
